Relations of Saccharomyces cerevisiae CWC22 in curated interaction databases, through Pathway Commons

CWC22 interacts with AAR2 (IntAct) [PMID 16429126]; BUD31 (IntAct) [PMID 16429126]; CCR4 (BioGRID) [PMID 29158339]; CCT6 (IntAct) [PMID 19536198]; CDC40 (IntAct) [PMID 16429126]; CWC25 (IntAct) [PMID 14690591]; ECM2 (IntAct) [PMID 16429126]; FAS1 (IntAct) [PMID 11805837]; ISY1 (IntAct) [PMID 16429126]; LSM1 (IntAct) [PMID 16429126]; LSM2 (IntAct) [PMID 16429126]; LSM4 (IntAct) [PMID 16429126]; LSM5 (IntAct) [PMID 16429126]; LSM6 (IntAct) [PMID 16429126]; LSM7 (IntAct) [PMID 16429126]; MSL1 (IntAct) [PMID 16429126]; PAB1 (IntAct) [PMID 16429126]; PRP19 (IntAct/BioGRID) [PMID 11884590, 16429126, 16554755]; SSA1 (IntAct) [PMID 19536198]; SSA2 (IntAct) [PMID 19536198]; USB1 (IntAct) [PMID 16554755]; XRN1 (IntAct) [PMID 16429126].
CWC22 is in a complex with BUD13 (IntAct) [PMID 14681455, 23742842]; BUD31 (IntAct) [PMID 14681455, 23742842]; CDC40 (IntAct) [PMID 14681455, 23742842]; CWC15 (IntAct) [PMID 14681455, 23742842]; CWC25 (IntAct) [PMID 14681455, 23742842]; CWC27 (IntAct) [PMID 14681455, 23742842]; ECM2 (IntAct) [PMID 14681455, 23742842]; ISY1 (IntAct) [PMID 14681455, 23742842]; MSL1 (IntAct) [PMID 14681455, 23742842]; PRP19 (IntAct) [PMID 14681455, 23742842]; SLU7 (IntAct) [PMID 14681455, 23742842]; SPP2 (IntAct) [PMID 14681455, 23742842]; SYF2 (IntAct) [PMID 14681455, 23742842].